Organism: Homo sapiens
Source: Harmonizome dataset Pathway Commons Protein-Protein Interactions
Set type: interacting protein
Association: protein-protein associations from low-throughput or high-throughput protein-protein interaction data
Measurement: association by data aggregation

Genes (95):
ACTL6A, ADNP, AHDC1, AURKB, BCL7A, C1QBP, CALU, CBX1, CBX3, CBX5, CDCA8, CHAF1A, CHAF1B, CHAMP1, DDB1, DSN1, EHMT1, EHMT2, HNF4A, INCENP, IPO8, KPNA2, KPNA3, KPNA4, LRIF1,
MAP7D3, MAU2, MIS12, NARF, NIPBL, NSL1, PMF1, POGK, POGZ, PPP2CA, PPP2CB, PPP2R5A, PPP2R5E, PRR14, RBAK, RBBP4, RBBP7, RCN1, RCN2, RLF, RPL26, RPL26L1, RPL5, SCAI, SENP7,
SGO1, SMARCA2, SMARCA4, SMARCAD1, SUV39H1, SUV39H2, SUZ12, TIMM50, TRIM28, WIZ, ZFP1, ZFP82, ZMYM3, ZNF124, ZNF195, ZNF227, ZNF250, ZNF264, ZNF274, ZNF280D, ZNF302, ZNF324B, ZNF331, ZNF45, ZNF460,
ZNF462, ZNF483, ZNF518A, ZNF552, ZNF566, ZNF568, ZNF569, ZNF585A, ZNF585B, ZNF620, ZNF625, ZNF649, ZNF688, ZNF689, ZNF724, ZNF747, ZNF764, ZNF773, ZNF8, ZNF829

Set: ZNF324
zinc finger protein 324.  (NCBI Entrez Gene Database, 25799)
Link: http://www.ncbi.nlm.nih.gov/gene/25799
